glucose-6-phosphate isomerase activity
Bos taurus, Gene Ontology annotations

Catalysis of the reaction: alpha-D-glucose 6-phosphate = beta-D-fructose 6-phosphate.

Identifier: GO:0004347
Parent terms: is a intramolecular oxidoreductase activity, interconverting aldoses and ketoses
Aspect: molecular function
Evidence codes: IBA biological aspect of ancestor; IEA electronic annotation; ISS sequence or structural similarity

Genes annotated directly (1):
- GPI (glucose-6-phosphate isomerase): enables, IEA; ISS; IBA
